Organism: Saccharomyces cerevisiae S288C
Source: Gene Ontology annotations
Aspect: molecular function
Evidence codes: IDA direct assay

Genes annotated directly (1):
- URH1: enables, IDA PMID:11872485; IDA PMID:12111094

GO term: ribosylpyrimidine nucleosidase activity
Catalysis of the reaction: an N-D-ribosylpyrimidine + H2O = D-ribose + a pyrimidine.
Identifier: GO:0050263
Parent terms: is a hydrolase activity, hydrolyzing N-glycosyl compounds
Child terms with annotated genes: uridine nucleosidase activity (1)
